# mitochondrial complex III deficiency nuclear type 3

Organism: Drosophila melanogaster
Source: Alliance of Genome Resources disease annotations
Evidence codes: IEA electronic annotation

A mitochondrial complex III deficiency that has material basis in homozygous mutation in the UQCRB gene on chromosome 8q22.

Associated genes (2):
- UQCR-14L (Ubiquinol-cytochrome c reductase 14 kDa subunit-like): implicated via orthology, IEA based on UQCRB (Hsa)
- UQCR-14 (Ubiquinol-cytochrome c reductase 14 kDa subunit): implicated via orthology, IEA based on UQCRB (Hsa)

Identifier: DOID:0080112
Synonyms: MC3DN3
Parent terms: is a mitochondrial complex III deficiency
